# neutral amino acid, sodium:proton antiporter activity

Organism: Homo sapiens
Source: Gene Ontology annotations
Aspect: molecular function
Evidence codes: IDA direct assay

Enables the transfer of a solute or solutes from one side of a membrane to the other according to the reaction: H+(in) + amino acid(out) + Na+(out) = H+(out) + amino acid(in) + Na+(in).

Genes annotated directly (1):
- SLC38A5 (solute carrier family 38 member 5): enables, IDA PMID:11243884

Identifier: GO:0140893
Synonyms: amino acid-coupled Na+/H+ exchanger activity
Parent terms: is a sodium:proton antiporter activity
